microRNA set: ABCB1
Species: Homo sapiens
Database: miEAA, NPInter mature

microRNAs (44):
hsa-miR-7-2-3p, hsa-miR-181b-5p, hsa-miR-30b-3p, hsa-miR-16-2-3p, hsa-miR-548l, hsa-miR-548j-5p, hsa-miR-548i, hsa-miR-30c-1-3p, hsa-miR-216a-3p, hsa-miR-559, hsa-miR-302d-3p, hsa-miR-7-1-3p, hsa-miR-3143, hsa-miR-30e-3p, hsa-miR-223-3p, hsa-miR-181d-5p, hsa-miR-3190-5p, hsa-miR-195-3p, hsa-miR-302b-3p, hsa-miR-371a-3p, hsa-miR-485-3p, hsa-miR-30d-3p, hsa-miR-3140-3p, hsa-miR-154-3p, hsa-miR-3065-3p,
hsa-miR-302c-3p, hsa-miR-513a-3p, hsa-miR-495-3p, hsa-miR-10a-3p, hsa-miR-548c-3p, hsa-miR-496, hsa-miR-548b-3p, hsa-miR-548n, hsa-miR-16-1-3p, hsa-miR-548w, hsa-miR-548k, hsa-miR-875-3p, hsa-miR-548d-3p, hsa-miR-548t-5p, hsa-miR-548h-5p, hsa-miR-30a-3p, hsa-miR-487a-3p, hsa-miR-181c-3p, hsa-miR-548a-5p
